Disease: conjunctivitis
Species: Danio rerio
Database: Alliance of Genome Resources disease annotations
Description: A conjunctival disease characterized by an inflammation of the conjunctiva, the outermost layer of the eye and the inner surface of the eyelids.
Identifier: DOID:6195
Synonyms: conjunctivitides
Parent terms: is a conjunctival disease
Child terms with annotated genes: plasminogen deficiency type I (1); chronic conjunctivitis (18); keratoconjunctivitis (8); bacterial conjunctivitis (18)
Evidence codes: IEA electronic annotation

Associated genes (13):
- c3b.1 (complement C3b, tandem duplicate 1): marker via orthology, IEA based on C3 (Hsa)
- c3b.2 (complement C3b, tandem duplicate 2): marker via orthology, IEA based on C3 (Hsa)
- ptafr (platelet-activating factor receptor): marker via orthology, IEA based on Ptafr (Rno)
- cfbl (complement factor b, like): marker via orthology, IEA based on CFB (Hsa)
- plg (plasminogen): implicated via orthology, IEA based on PLG (Hsa)
- c3a.6 (complement C3a, tandem duplicate 6): marker via orthology, IEA based on C3 (Hsa)
- c3a.3 (complement C3a, tandem duplicate 3): marker via orthology, IEA based on C3 (Hsa)
- c3a.1 (complement C3a, tandem duplicate 1): marker via orthology, IEA based on C3 (Hsa)
- c3a.4 (complement C3a, tandem duplicate 4): marker via orthology, IEA based on C3 (Hsa)
- c3a.2 (complement C3a, tandem duplicate 2): marker via orthology, IEA based on C3 (Hsa)
- mmp2 (matrix metallopeptidase 2): implicated via orthology, IEA based on Mmp2 (Rno)
- cfb (complement factor B): marker via orthology, IEA based on CFB (Hsa)
- bfb (complement component bfb): marker via orthology, IEA based on CFB (Hsa)

Further genes annotated to more specific terms (41):
ccl35.1, ccl35.2, ccl38.1, ccl38.6, ccr11.1, ccr2, col1a1a, col1a1b, cxcl8a, cxcl8b.1, cxcl8b.3, fas, icam3, ifng1, il10, il13, il17a/f1, il17a/f3, il1fma, il4r.1, il6, irf1b, lck, maml1, mhc1uba,
mhc1uma, mhc1zba, mhc1zca, mhc1zda, mhc1zea, mhc1zfa, mhc1zja, muc2.1, muc5d, tlr2, tlr4ba, tlr9, tnca, tncb, tnfa, tnfb
